# SM3L.aa

Organism: Caenorhabditis elegans
Source: Alliance of Genome Resources curated wild-type expression

post-embryonic cell of pedigree SM3L.aa

Genes expressed here (1):
- dig-1 (Mesocentin): (Nematoda Life Stage, in situ reporter) PMID:16887823

Identifier: WBbt:0007337
Parent terms: is a post-embryonic cell
